Gene list: WP_DEREGULATING_CELLULAR_METABOLISM_THROUGH_NON_GENOTOXIC_CARCINOGENS
Species: Homo sapiens
Database: MSigDB 2026.2.Hs, WikiPathways
Description: Deregulating cellular metabolism through non genotoxic carcinogens
Exact source: WP5571

Members (22):
GDF15 TSC2 TRAP1 AKT1 CLPP ATF4 LONP1 MYC LARS1 EIF2A PHB2 LONP2 PHB1 FOXO1 OMA1 IRS1 SESN2 MARS1 TSC1 MTOR SLC7A7 HSPD1
